MRS1041
Homo sapiens, Probes & Drugs

Targets (4):
- ADORA1 (adenosine A1 receptor): antagonist; biochemical pActivity 6.22
- ADORA2B (adenosine A2b receptor): biochemical pActivity 5.48
- ADORA2A (adenosine A2a receptor): biochemical pActivity 5.48
- ADORA3 (adenosine A3 receptor): antagonist; biochemical pActivity 6.4; cellular pActivity 6.44
